Organism: Bos taurus
Source: Gene Ontology annotations
Aspect: molecular function
Evidence codes: IBA biological aspect of ancestor; IEA electronic annotation; ISS sequence or structural similarity

Genes annotated directly (3):
- SLC8A1 (solute carrier family 8 member A1): enables, IEA; IBA; ISS
- SLC8A2 (solute carrier family 8 member A2): enables, IEA; IBA
- SLC8A3 (solute carrier family 8 member A3): enables, IEA

Further genes annotated to more specific terms (5):
- SLC24A1 (solute carrier family 24 member 1)
- SLC24A2 (solute carrier family 24 member 2)
- SLC24A3 (solute carrier family 24 member 3)
- SLC24A4 (solute carrier family 24 member 4)
- SLC24A5 (solute carrier family 24 member 5)

GO term: calcium:sodium antiporter activity
Enables the transfer of a solute or solutes from one side of a membrane to the other according to the reaction: Ca2+(in) + Na+(out) = Ca2+(out) + Na+(in).
Identifier: GO:0005432
Synonyms: sodium/calcium exchanger
Parent terms: is a sodium ion transmembrane transporter activity; is a calcium:monoatomic cation antiporter activity
Child terms with annotated genes: calcium, potassium:sodium antiporter activity (5)
